Organism: Homo sapiens
Source: Human Phenotype Ontology gene annotations

Genes with this phenotype in their diseases (2):
- KRT74 (keratin 74): Hypotrichosis simplex of the scalp (ORPHA:90368)
- CDSN (corneodesmosin): Hypotrichosis simplex of the scalp (ORPHA:90368)

Further genes annotated to more specific terms (68):
TACR3, KCTD1, TAC3, ITGB4, RPL21, WWOX, CYB5A, CYP17A1, MAP3K1, LPAR6, ADAMTS3, SRA1, DSC3, DUSP6, CCDC141, WT1, AXL, SOX9, ANOS1, FEZF1, NR0B1, AR, SEMA3E, CCBE1, HLA-DRA,
TBX3, ORC6, PROKR2, NR5A1, APCDD1, PSMB8, APOE, GNRHR, DHX37, CHD7, NSMF, PROK2, HS6ST1, EPS8L3, HR, LHB, SNRPE, FLRT3, KISS1R, GATA4, FAT4, FGF8, AXIN2, PPP2R3C, TP63,
SRY, FGF17, FSHB, LSS, GJB2, COL17A1, KISS1, GNRH1, FGFR1, SPRY4, SOX10, SEMA3A, VAMP7, ZFPM2, LIPH, GJB6, WDR11, ZBTB20

Phenotype: Abnormality of the axillary hair
Abnormality of the growth of the axillary hair. Axillary hair is part of the secondary sexual hair, which normally ensues during puberty.
Identifier: HP:0100134
Parent terms: is a Abnormality of secondary sexual hair
Child terms with annotated genes: Sparse axillary hair (60); Absent axillary hair (13)
